L-tyrosine binding
Aspergillus nidulans FGSC A4, Gene Ontology annotations

Binding to L-tyrosine, 2-amino-3-(4-hydroxyphenyl)propanoic acid.

Identifier: GO:0072545
Synonyms: L-Tyr binding
Parent terms: is a amino acid binding; is a carboxylic acid binding; is a cation binding
Aspect: molecular function
Evidence codes: IEA electronic annotation

Genes annotated directly (1):
- ANIA_06866 (chorismate mutase ARO7): enables, IEA
